Organism: Mus musculus (genes given as human orthologs)
Source: Harmonizome dataset MPO Gene-Phenotype Associations
Set type: phenotype
Association: gene-phenotype associations from phenotyping studies of knockout mice
Measurement: association by various assays depending on phenotype

Genes (14):
- CACNA1A (calcium voltage-gated channel subunit alpha1 A)
- ENTPD2 (ectonucleoside triphosphate diphosphohydrolase 2)
- FMR1 (fragile X messenger ribonucleoprotein 1)
- GJD2 (gap junction protein delta 2)
- GRM5 (glutamate metabotropic receptor 5)
- HMOX2 (heme oxygenase 2)
- KCNA1 (potassium voltage-gated channel subfamily A member 1)
- KCNJ11 (potassium inwardly rectifying channel subfamily J member 11)
- KCNJ16 (potassium inwardly rectifying channel subfamily J member 16)
- KCNMA1 (potassium calcium-activated channel subfamily M alpha 1)
- PKD2L1 (polycystin 2 like 1, transient receptor potential cation channel)
- SLC32A1 (solute carrier family 32 member 1)
- STOML3 (stomatin like 3)
- TACR1 (tachykinin receptor 1)

Set: abnormal nerve fiber response
anomaly in the electrophysiological recordings from a single or several nerve fiber(s) (Mammalian Phenotype Ontology, MP_0003477)
Link: http://www.informatics.jax.org/searches/Phat.cgi?id=MP:0003477
